Organism: Rattus norvegicus
Source: Alliance of Genome Resources disease annotations
Evidence codes: IEA electronic annotation

Associated genes (1):
- Bdp1 (BDP1 general transcription factor IIIB subunit): implicated via orthology, IEA based on BDP1 (Hsa)

Disease: autosomal recessive nonsyndromic deafness 112
An autosomal recessive nonsyndromic deafness characterized by postlingual progressive sensorineural hearing impairment that has material basis in homozygous or compound heterozygous mutation in the BDP1 gene on chromosome 5q13.2.
Identifier: DOID:0111637
Synonyms: autosomal recessive deafness 112; BDP1-RELATED CONDITION; DFNB112; HEARING LOSS, AUTOSOMAL RECESSIVE 112
Parent terms: is a autosomal recessive nonsyndromic deafness
